extrasynaptic
Homo sapiens, Harmonizome dataset GeneRIF Biological Term Annotations

Set type: biological term
Association: gene-biological term associations from literature-supported statements describing functions of genes
Measurement: association by literature curation

Genes (8):
- APP (amyloid beta precursor protein)
- CHRNA4 (cholinergic receptor nicotinic alpha 4 subunit)
- GABRA1 (gamma-aminobutyric acid type A receptor subunit alpha1)
- GABRB3 (gamma-aminobutyric acid type A receptor subunit beta3)
- GABRG2 (gamma-aminobutyric acid type A receptor subunit gamma2)
- GRIN3A (glutamate ionotropic receptor NMDA type subunit 3A)
- HK1 (hexokinase 1)
- SLC6A9 (solute carrier family 6 member 9)
